Organism: Homo sapiens
Source: Harmonizome dataset DISEASES Text-mining Gene-Disease Association Evidence Scores
Set type: disease
Association: gene-disease associations from automated text-mining of biomedical literature
Measurement: association by text-mining

Genes (225):
PFAS WDR45 CAMK1G ADH6 ACSS3 GRIN2B DIO3 SHH L1CAM RBP1 ADNP NOX3 GRIN2A PVALB PARD6B GAPDH ZIC5 ADH5 ACSS1 MSX2 BOLA3 BDNF TTC3 SV2C VAX2
ADH1B ACER3 SGMS2 ALDH2 SNAP25 ADH7 IGF1 CASP3 GAD1 CUX2 RERE POLDIP3 ADCY8 PAX6 CDK5RAP3 WIPI1 NKD2 DMBX1 EN2 PPID NOXA1 CSH1 DCTN2 GRID2 CSH2
VIP NGF NPTX1 NOXO1 DGCR2 LHX6 SLC25A12 LIAS FGF13 GGT1 GLRX5 CYP2E1 ASPH RNASET2 ADH4 RNF25 NES GCSH DNPH1 ALLC CHAT OTX2 PRKACA PHLDA2 HSF2
CCDC6 RASGRF1 CELF2 FZD8 FGF17 OTX1 INS FGF2 FA2H RXRB PAF1 ACSS2 VANGL1 LIM2 EGLN1 CHRD VANGL2 ALDOC DVL3 MALL EMX2 ALDH1A2 BHLHE41 GFAP GLDC
ADORA2A EFEMP2 BPIFA1 DYNLL1 NFIC IRS1 NFIX ERCC6L AADACL3 DVL2 DNMT1 PTCH2 WNT3A CALB2 FABP7 GPHN CDH2 DCLK1 INSR RHOA FOS HTR1A CRAT SOD2 PLD2
TF PINX1 GALC DNMT3A SOX3 REST CAT GREM1 EGR3 PSG9 CNP GDNF DLG4 BAX ADH1A KCNJ12 RCAN1 PGF MBP BAD BOC CELF1 B4GALNT2 HEY2 GLUL
RAPGEF1 F2R EFEMP1 TBX3 GABRB3 LCT CALB1 FZD1 ADGRV1 HOXA1 PDLIM1 FKBP5 TBX5 IGF2 AKT1 EBF1 SLC4A4 NDN NANOG CHRNA5 ALPG ALPP ALPL OCRL KCNJ2
FADS2 NSF BCL2 GPX5 GPX4 RARB LARGE1 GP2 GPX1 OR10K1 MARK3 LRP6 NPS HSD17B6 ALDH1A1 CDC73 SYN1 MAP7 MECP2 SLC6A2 MAP2 PDCD4 FGFR3 ATRX MYOG
PER2 HEXA PER1 MGP ASRGL1 PLA2G1B SMARCA2 PHYH OLIG2 SLC1A3 FGFR1 DRD2 ADCY2 RAC3 DUOX1 CAMK2G RAC1 PPARD PTCH1 FGFR2 CASP2 DUOX2 DNMT3B PENK ADIPOR2

Gene set: fetal alcohol spectrum disorder
A specific developmental disorder and physical disorder that is characterized by physical, behavioral and learning birth defects resulting from maternal ingestion of alcohol during pregnancy. (Human Disease Ontology, DOID_0050696)
